# SB 202190

Organism: Homo sapiens
Source: DSigDB
Evidence: kinase inhibitor profiling, RBC panel

Targets (1):
- MAPK14 (mitogen-activated protein kinase 14): 7.42% of control activity at 0.5uM
